NKX6-1 (NK6 homeobox 1)
Homo sapiens, ChEA3 tissue library, hematopoietic

Content: genes co-expressed with the factor in samples of this tissue

Co-expressed genes (300):
OTX2, EMILIN3, DUSP9, C2CD4C, SOX14, SOX2, KIF1A, SYPL2, EEF1A2, GPC3, POU5F1, NKX2-2, HOXC13, COL2A1, GBX1, KCNS3, SMIM10L2A, PALM3, GABRA5, SOX21, VAX2, LINGO1, PEG10, TMEM59L, GPC4,
ART5, GPRC5B, C1QL4, CAMSAP3, FAM131C, GOLGA2P7, SHISA3, NALF2, GSTM3P1, RP11-178C3.8, PRIMA1, RP11-746P2.3, ELOVL2, SALL3, HOXD13, LHX2, SH2D5, SMTNL2, FA2H, TMEM54, PTPRU, CCNO, KCNJ4, DAZL, VWA1,
RIMS4, TRIM51CP, PGAM1P1, IRX2-DT, C1QL1, RPL4, GNG13, SLC7A3, UCHL1, TUBB2B, CNN2P12, HOXC11, SCARF2, KISS1R, RP6-24A23.6, EFNA2, SLC26A10P, YAP1, DPYSL5, CD276, FRG2IP, PACSIN3, PFN2, POU3F2, SAPCD2,
CASKIN1, COL26A1, CBS, RP5-1115A15.2, GAPDHP55, RP11-713C19.1, RP11-472G23.3, LRRC52, RP13-644M16.3, FNDC4, RPRM, NTRK2, HOXD12, RP11-5P18.10, SOD3, LIMS4, BRSK2, GDF1, KB-1582A10.2, MOB1AP1, AC092162.2, OR8K4P, RP4-813F11.3, RP11-421H10.2, ALDH7A1P2,
IGLJ4, RP11-351I21.7, IFNA22P, DLX5, CTD-2314B22.2, ASPNAT, CTD-2545G14.2, CTB-25J19.1, NKX3-2, RP11-476I15.5, TRAJ6, COPS8P3, CTD-2315A10.2, DPPA2P2, CERS1, CBARP, AC096664.2, PKM, CRYBB3, RP11-322A17.3, HPCA, HS6ST2, FEZF1, MYO10, LGI2,
ALX1, DPYSL4, HSPA12A, CTD-2026G22.1, VPS37D, RPL12P22, EFNB1, DLL3, ELOVL4, RP11-374M1.9, OR5M8, SYT6, HOXD4, NF1P3, SSU72L6, CDX2, JAG2, EFL1P2, LIMS3, B4GALNT1, HSD11B2, B4GALNT4, EPOP, PRSS12, PRSS3P4,
SLC25A6P4, MDK, DMRT3, KLRG2, CTD-2183H9.7, RP11-316M21.9, PPP4R4, LGR4, SMARCA1, HOXA13, CTXN1, ZNF536, TRIM60P13, WNK2, SPMAP2L, KLHL25, HOXD8, PLAAT1, ARHGEF25, OR5B12, CTXN2, CTC-457E21.4, ADAM11, ACE3P, RP11-472E5.3,
RP1-172I22.1, KRTAP23-1, RP11-154D9.1, OR1P1, OR5AC1, SLC20A1P2, LRRC30, OR4A19P, RP11-521P1.1, FOXA1, TRIM9, OR4A17P, RP11-96J15.1, FOXD3, OR10H4, CTD-2151A2.2, RP11-460B17.1, LY6D, ANP32BP2, DBN1, KRTAP11-1, KLHL17, RP11-417J1.3, OR5H3P, RP11-228G3.1,
LTO1P1, SUPT4H1P2, OR2E1P, EN2, RP11-571I18.2, OR4A8, IRS4, RBMY2NP, KB-1269D1.8, PRSS3P5, KRTAP24-1, OR11K1P, UBE2S, FAM151A, TOMM40, PCP4L1, GBX2, PCDHB5, RP11-84O12.3, ASCL5, GALNS, SDHCP1, PCDH18, RP11-19P22.2, CFAP90,
SPINK14, MAGEB3, RP5-1055C14.6, POU3F3, OR51B8P, CH507-254M2.4, WLS, UBE2SP1, RNF138P2, AC130360.7, MYOD1, SNX7, PGRMC1, EPB41L1, ASS1P10, RP11-509P12.1, PSAT1, H3-4, LYPD6, AC011999.1, KRT78, OR5AZ1P, PRSS35, FAM9A, CTD-2007F2.1,
DAB2IP, TLE2, RP11-541M12.3, CTD-2515C13.1, SRRM3, LPCAT1, CDS1, SCDP1, ANO4, RP11-641C17.4, RP11-221H10.1, RP11-206P5.2, POM121L3P, TLX1, CKAP4, KRTAP12-1, OR10Q1, CDO1, ASIC1, SIX1, ABCA3, RP11-573C10.1, HNRNPRP2, RP11-182J1.11, CARD18,
KRTAP4-12, PCGF2, FZD9, SYT14, RCOR2, TRNP1, SLC4A11, PCBP4, RP11-573D15.1, B4GALNT3, RP5-884C9.3, CTD-2049O17.1, COL8A1, HSPA8P13, RP11-421B23.2, AC009336.19, OR6C66P, PPIC, FGF14, NCS1, RP11-364B14.3, IGFBPL1, MTND1P35, OR8C1P, XXBAC-B476C20.11
